platelet dense tubular network (GO:0031094)
Mus musculus, miEAA, GO Annotations indirect mature

microRNAs (9):
mmu-miR-150-5p mmu-miR-15a-5p mmu-miR-1971 mmu-miR-1981-5p mmu-miR-223-3p mmu-miR-3110-5p mmu-miR-362-5p mmu-miR-5125 mmu-miR-5127
